# ZNF670 (zinc finger protein 670)

Organism: Homo sapiens
Source: ChEA3 tissue library, ovary
Content: genes co-expressed with the factor in samples of this tissue

Co-expressed genes (300):
RP11-108M12.2 AJ239321.3 RP11-707O23.5 HIGD1AP9 RP11-109M19.4 RAC1P5 MTND6P32 RP11-478C6.2 ALG1L12P AC133965.1 RP11-525E9.1 CDC42BPG MTND3P12 OR7E13P RP11-260A9.1 CTC-512J12.7 RP11-810F22.1 RP11-1H15.1 LYPLA2P3 MYBPC2 UBE2L2 PIN4P1 TRBV24-1 RP11-39E3.5 HMGXB4
CHRM4 TRAV24 AC003002.4 USP41P AC093166.3 AC019185.2 C3orf49 RP11-301M17.1 ATP5F1AP4 RHEBP1 RP3-511B24.5 ADAM20P1 TMEM81 RP11-288H12.3 OR7A19P GCNT7 AP000889.1 RP11-397P13.6 RP11-588L15.1 USP9YP3 OR52E4 DYNC1I2P1 KIF28P PPM1AP1 TRBV16
CTD-2301A4.3 RP11-157K17.5 TRIM26BP RP11-259P15.4 TRBV5-7 CTD-2555K7.3 AC008155.1 GAPDHP21 ARMH4 WASH4P CYP4F62P ANKRD19P ICAM2 CIRSR ZNF541 NAGK MPPED2 H3P26 RP11-758M4.3 CCDC186 RP11-752P2.1 MYF6 SRMP2 ENTREP2 FAM218A
AC006262.11 RP11-468H14.1 SPDYE21 ZNF454 RP11-341D18.6 RP11-12A20.6 SLC67A1-AS TRBV15 RPS18P9 SLC52A1 RP11-298A10.1 DUS2 ZNF833P IGKV1OR9-2 KRT8P50 DLEU7 LYAR RPS10P2 DRC10 RP13-585F24.1 ARGFXP2 HLA-F FFAR1 RP3-425P12.4 APELA
CPEB4 RP11-322E11.1 UBE2CP1 AZU1 PVRIG2P PRSS27 RP11-466F5.6 DND1 AL360294.1 KLHL32 RP11-712B9.6 ZFP41 CIMAP1A IRF4 RAB17 RP11-144O23.8 PCDHGA8 CSTF1 PIBF1 GBP6 RP1-102G20.2 CDV3P1 RPL18AP7 RP5-890O15.3 XXBAC-B562F10.11
TAS2R46 AC011530.4 RP11-133N21.7 VCPKMT IGFL3 ELL3 SPDYE3 RP9P PROX2 RP13-580B18.2 RCC2P4 CHD9 ADAM33 RP11-351I21.6 SAXO5 ZNF365 RP11-1236K1.8 NSUN2 REP15 SRGAP2B POPDC1 CDC42P1 OR7E128P RPS26P15 SHROOM4
ZNF799 FMO5 UBE2V1P1 RP11-1148O4.1 TXLNA FUZ BCS1L PWP1 PXMP4 PPP1R12B PHOSPHO2 PLA2G4E RP11-72B4.2 RP11-4K3__A.3 EIF4BP7 RP11-23E10.4 CSPG4P13 KRT17P1 RP11-129B9.2 ITGA2B USP21 CHSY1 RP5-966M1.7 CTAGE15 SCN4A
CDIN1 FOXH1 FRG1CP MAPKBP1 KRTAP9-6 RPL15P21 LENG1 SFXN2 TRBV7-4 RP11-172F4.2 KDM6B TSPAN33 CDRT15P1 DASS-23B5.1 ATP7B RP11-346E8.1 FAM197Y7 GYPA ADAMTS5 CACNB2 STYX BCL2L14 FAM90A20 RP11-228M15.1 IFT43
KIAA0825 LA16C-60H5.7 UGT8 ANKRD18EP PKMP3 ZFP82 BDKRB2 TP63 PTPN2P2 HNRNPA1P49 POLR2A MRPS18A YWHAZP4 PHB1P15 RPS26P31 RP3-472M2.2 PNMA3 PDCL3P3 CSNK1E RPL31P20 GNRHR2P1 AC005752.10 RP11-271K11.5 SLC9A7P1 CTD-2146O16.1
EIF2B4 SPATA31D1 C9orf153 TDRD12 ZBTB9 COL16A1 C2orf92 TANGO2 MKS1 BPHL MYOZ1 URAHP RP11-565P22.6 EGFEM1P MYBPH CIMAP2 FRG1GP LRRC31 STAG3L3 FXYD7 TPM3P9 RNF180 KRT8P46 ZDHHC1 ADAMTS14
CIB4 TRIM36 PPIG NBPF15 YRDCP2 AC004945.1 ABT1P1 CC2D2A P4HA3 ATP8A2P2 HSPA8P15 PRR27 BLZF1 RP11-709A23.2 VASH2 SLC35E2A AP006285.1 AP006285.2 HDAC1P1 CFAP300 KLHL28 ZNF415P1 RP3-407E4.3 HOXC5 RP11-295P9.13
COX16 SLC30A4 TMEM91 KRT8P39 SPACA3 MLANA AC244489.1 MECP2 NTAN1P2 POLR3A ARHGEF34P NSFL1C RP11-177C12.1 FAM231B KRTAP5-7 MR1 PSEN1 RP11-815J4.7 TEAD3 PLD2 HEBP2 KRTAP5-2 PLAGL1 NSUN5P1 ITPK1
